Organism: Homo sapiens
Source: Harmonizome dataset CCLE Cell Line Gene CNV Profiles
Set type: cell line
Association: gene-cell line associations by copy number variation of gene across cell lines
Measurement: copy number variation by microarray

High copy number (340):
SYNE1 LOC100287036 IL17C MVD CYBA LOC400558 LINC00304 SLC22A31 ZNF778 CDH15 ACSF3 SPATA2L SPATA33 CHMP1A CDK10 SNORD68 DPEP1 SPG7 CPNE7 SNAI3 SNAI3-AS1 RPL13 RNF166 MIR4722 CTU2
ANKRD11 FAM238C VPS9D1-AS1 VPS9D1 PABPN1L TRAPPC2L APRT CDT1 GALNS PIEZO1 ZNF276 CIBAR2 LOC400548 LOC727710 LINC00311 MIR5093 MIR5189 ZFPM1 ZNF469 COX4I1 BANP KLHDC4 SPIRE2 CBFA2T3 FANCA
MCM5 ZDHHC7 CRISPLD2 MAP1LC3B C16orf95 SLC7A5 JPH3 CA5A CLMB MIR1910 GINS2 FBXO31 KIAA0513 GSE1 EMC8 PLEKHA3 DBNDD1 PRDM7 GAS8-AS1 URAHP CENPBD1P AFG3L1P TCF25 MC1R TUBB3
MIR3182 HSBP1 KLHL36 COTL1 HSDL1 DNAAF1 FOXF1 FENDRR FOXL1 FOXC2 MTHFSD FLJ30679 KCNG4 TAF1C ADAD2 LOC146513 LINC00917 DEF8 MEAK7 PAX5 TNFSF13B USP10 WFDC1 OSGIN1 MLYCD
MBTPS1 HSD17B2 NECAB2 ZCCHC14 SLC38A8 DRC4 IRF8 SDR42E1 ATP2C2 DYNLRB2 MPHOSPH6 TPD52L3 PLEKHM2 LOC100129617 ZC3H18 CDH13 CMTR2 CHST4 ZNF19 TAT PMFBP1 MARVELD3 ZNF821 IST1 ATXN1L
SNORA70D PHLPP2 PKD1L3 SNORD71 DHODH AP1G1 CALB2 ZNF23 SNTB2 UTP4 KIFC3 TXNL4B HPR HP DHX38 MIR140 KATNB1 TMEM208 FBXL9P DRC7 VPS4A PDF NIP7 COG8 TMED6
MIR4719 TERF2 CYB5B PLCG2 ZFHX3 SPMIP8 CFAP20 CFAP263 MMP15 USB1 ZNF319 MIR4720 GAN CNGB1 ADGRG3 ADGRG1 CENPN ATMIN GCSH C16orf46 CMC2 SETD6 NDRG4 GINS3 SNORA46
SNORA50A SLC38A7 CTSLP2 WWP2 GOT2 LOC100506172 HCCAT5 C16orf86 ENKD1 GFOD2 APOOP5 DPEP2 DPEP3 SLC12A4 DDX28 ZFP90 CTRL CDH3 NOL3 MATCAP1 HSF4 FBXL8 EXOC3L1 B3GNT9 E2F4
TRADD MIR328 ELMO3 PHAF1 FCSK MIR1538 CES4A CES3 CES2 CIAO2B CA7 PDP2 CDH16 RRAD BCO1 PRSS54 CHTF8 HAS3 CSNK2A2 NOB1 NQO1 CDH1 TANGO6 DDX19A ST3GAL2
NFAT5 CNOT1 PSMD7 LOC100506083 DDX19B AARS1 AGRP RIPOR1 PARD6A ACD THAP11 EDC4 NRN1L NUTF2 CARMIL2 PSKH1 CTCF CENPT TSNAXIP1 DUS2 PSMB10 LCAT SLC7A6OS PLA2G15 SMPD3
SLC7A6 NFATC3 PRMT7 ESRP2 CBFB EXOSC6 SLC9A5 FHOD1 PLEKHG4 LINC00920 CDH5 NAE1 CDH8 MTSS2 PKD1L2 TK2 BEAN1 VAC14-AS1 VAC14 IL34 LINC02693 GLG1 CHST6 TMEM170A ADAT1
GABARAPL2 HSD11B2 CLEC18A RANBP10 KARS1 TERF2IP CMTM2 CMTM3 CKLF-CMTM1 CKLF CMTM1 CMIP CTRB2 FCRLA CDH11 LDHD ZFP1 TERB1 SNORD111 COG4 SNORD111B KCTD19 TPPP3 ZDHHC1 LINC00922
ATP6V0D1 FA2H MLKL RFWD3 WDR59 SMG1P7 SF3B3 ZNRF1 CFDP1 CMTM4 DYNC1LI2 CTRB1 LRRC36 MIR548W BCAR1 MON1B MAF LRRC42 SLC35F2 NUDT7 POLDIP3 ADAMTS18 CNTNAP4 MIR1972-2 MIR1972-1
MYO18B MIR3680-1 MIR3680-2 CLEC3A GOLGA8S PDXDC2P-NPIPB14P TMEM231 VAT1L CHST5 RRP7BP LINC00298 RPL31P11 ERVV-1 ERVV-2 ITGAL

Low copy number (128):
CRELD2 ARHGAP19-SLIT1 SYCE1L ZNF667 TYW3 CREG2 ZNF609 SPATA31A1 DNAJC15 FYCO1 POU6F2 TYW5 CRYZ PWRN2 TBL1XR1 NCK2 LOC285074 LINC01278 LRMDA NUPR2 CHCHD2 PHKG1 SUMF2 TPTEP1 GOLGA6L4
SLIT1 PPM1L CLIC5 MYLK-AS1 PDSS1 HSPBAP1 SLC49A4 LOC100129550 CD86 GOLGB1 IQCB1 MLLT10P1 ARHGEF9 MAST4 PARP14 DTX3L PARP15 TEX55 CFAP91 NR1I2 COX17 MIR198 LRRC58 ILDR1 UPK1B
B4GALT4 NDUFB4 RABL3 HGD SLC15A2 STXBP5L UBE2Q2P16 EAF2 MYLK FRG1BP GPR156 KPNA1 WDR5B FAM162A MIX23 CSTA PDIA5 POPDC2 CASR ARGFX HCLS1 PLA1A PSG5 PARP9 GSK3B
IGSF11-AS1 SRBD1 ADCY5 TIMMDC1 CD80 TMEM39A POGLUT1 ADPRH GAP43 MIR4796 DRD3 ZNF80 QTRT2 CFAP44-AS1 TLCD4-RWDD3 FSTL1 POLQ SLC2A9 MIR568 TIGIT GTF2E1 SPICE1 MIR4446 NAA50 USF3
SIDT1 PALLD MBD5 KCNG2 ZDHHC23 CCDC191 ATP6V1A CFAP44 IGSF11 SMCO2 ARHGAP31 BLOC1S5-TXNDC5 ZBTB20-AS1 LOC440300 GOLGA2P7 HACD2 SEC22A MIR3134 SEMA5B RIMS1 TMTC1 BTNL8 GRAMD1C COL26A1 ABCA13
BTNL3 NBEAL1 AUTS2

Gene set: GA10
disease: Burkitts lymphoma (Cell Line Ontology, CLO_0003439)
